Organism: Homo sapiens
Source: Gene Ontology annotations
Aspect: biological process
Evidence codes: IBA biological aspect of ancestor; IDA direct assay; IEA electronic annotation; IMP mutant phenotype; ISS sequence or structural similarity; NAS non-traceable author statement

Genes annotated directly (17):
- ABCA4 (ATP binding cassette subfamily A member 4): involved in, IDA PMID:29847635; IDA PMID:33375396; ISS
- AKR1C1 (aldo-keto reductase family 1 member C1): involved in, IDA PMID:21851338
- AKR1C3 (aldo-keto reductase family 1 member C3): involved in, IDA PMID:21851338
- ALDH1A3 (aldehyde dehydrogenase 1 family member A3): involved in, IDA PMID:11585737
- ALDH8A1 (aldehyde dehydrogenase 8 family member A1): involved in, IDA PMID:11007799
- BCO1 (beta-carotene oxygenase 1): involved in, IDA PMID:11401432; NAS PMID:15983114; IMP PMID:17951468; IDA PMID:24668807; 2 more
- BCO2 (beta-carotene oxygenase 2): involved in, NAS PMID:11278918; IBA
- CYP1B1 (cytochrome P450 family 1 subfamily B member 1): involved in, IDA PMID:15258110; IEA
- CYP27C1 (cytochrome P450 family 27 subfamily C member 1): involved in, IDA PMID:27059013
- DHRS4 (dehydrogenase/reductase 4): involved in, IBA
- DHRS4L1 (dehydrogenase/reductase 4 like 1 (pseudogene)): involved in, IBA
- DHRS4L2 (dehydrogenase/reductase 4 like 2): involved in, IBA
- RDH10 (retinol dehydrogenase 10): involved in, IDA PMID:19458327
- RDH11 (retinol dehydrogenase 11): acts upstream of or within, IDA PMID:12807874
- RDH13 (retinol dehydrogenase 13): involved in, IDA PMID:18039331; IBA
- RPE65 (retinoid isomerohydrolase RPE65): involved in, IBA; IEA
- SDR16C5 (short chain dehydrogenase/reductase family 16C member 5): involved in, IDA PMID:18926804; IDA PMID:19102727; IBA

GO term: retinal metabolic process
The chemical reactions and pathways involving retinal, a compound that plays an important role in the visual process in most vertebrates. In the retina, retinal combines with opsins to form visual pigments. Retinal is one of the forms of vitamin A.
Identifier: GO:0042574
Synonyms: retinal metabolism; retinaldehyde metabolic process; retinaldehyde metabolism
Parent terms: is a retinoid metabolic process; is a aldehyde metabolic process; is a olefinic compound metabolic process
